Organism: Rattus norvegicus
Source: Gene Ontology annotations
Aspect: biological process
Evidence codes: IDA direct assay; IEP expression pattern; ISO sequence orthology

Genes annotated directly (7):
- Nfkb1 (nuclear factor kappa B subunit 1): involved in, IDA PMID:11146106
- Prkcb (protein kinase C, beta): acts upstream of or within, ISO
- Ppp1r15a (protein phosphatase 1, regulatory subunit 15A): involved in, IEP PMID:24291486
- Rps6ka2 (ribosomal protein S6 kinase A2): acts upstream of or within, ISO
- Myc (MYC proto-oncogene, bHLH transcription factor): involved in, IEP PMID:20694826
- Prkca (protein kinase C, alpha): acts upstream of or within, ISO
- Keap1 (Kelch-like ECH-associated protein 1): involved in, IDA PMID:20026152

Further genes annotated to more specific terms (169):
Fshr, Met, Pax2, Cltrn, Pck2, Ager, Pik3ca, Cyp7a1, Mir532, Smad4, Mir320a, Il1b, Mir200a, Raf1, Hif1a, Mef2c, Adcy8, Cyp19a1, Gper1, Txn1, Nppa, Ptprn, Rptor, Slc39a14, Mir222,
Slc12a7, Rab11b, Usf2, Smad3, Ptprn2, Ncf1, Slc26a6, Syt13, Brd4, Men1, Kcnb1, Cpb2, Rab11fip2, Nme2, Plau, Mlxipl, Ccn2, Igf1, Tjp1, Rab34, Fis1, Tcam1, Syt4, Eln, Polg,
Ppargc1a, Gclc, Zfp36l1, Zfp236, Srf, Rbm4, Icam1, Rack1, Casr, Grik5, Fgf21, Dicer1, Mir221, Tgfb1, Hsd3b1, Kcnj11, Plcb1, Map2k4, Fbp1, Pax6, Gas6, Lin28a, Il1r1, Foxo3, Rnf146,
Endog, Tgs1, Prkaa2, Ghrhr, Rab11fip5, Gpx1, Pdx1, Map2k6, Cyba, Prkaa1, Gata4, Zbtb20, Col1a1, Glrx, Cpe, Gjb6, Glcci1, Ccl2, Map2k3, Nptx1, Mir130a, Serpinf1, Ppara, Mir125a, Trem2,
Vcam1, Mfn2, Th, Hnf1a, Ep300, Tra2b, Mir410, Mir21, Akt1, Slc2a5, Opa1, Wdr35, Ern1, Ppp2ca, Foxa2, Sox4, Slc12a6, Usf1, Ogt, Unc13b, Mir192, Prkaca, Aacs, Ang2, Ucp2,
Cdkn2a, Ins1, Igf1r, Fn1, Serpine1, Xbp1, Apoc3, Twnk, Smad2, Mef2a, Nme1, Sin3a, Neurod1, Mir146a, Cga, Gclm, Pten, Irs2, Smarca4, Map2k7, Mapk13, Pck1, Ace, Slc29a1, Lgals1,
Mir337, Ccdc186, Star, Aqp4, Mfn1, Ptger4, Bcl2, Lep, Mir16-2, Ppp3ca, Selenot, Hnrnpk, Calcrl, Grk2, Kat5, Mir27a, Fshb, Cma1, Oprk1

GO term: cellular response to carbohydrate stimulus
Any process that results in a change in state or activity of a cell (in terms of movement, secretion, enzyme production, gene expression, etc.) as a result of a carbohydrate stimulus.
Identifier: GO:0071322
Parent terms: is a response to carbohydrate; is a cellular response to oxygen-containing compound
Child terms with annotated genes: carbohydrate mediated signaling (7); cellular response to disaccharide stimulus (1); cellular response to monosaccharide stimulus (160); cellular response to sorbitol (7); cellular response to raffinose (3)
